Organism: Homo sapiens
Source: Enrichr library lncHUB lncRNA Co-Expression
Set type: genes whose expression correlates most with the named gene across public RNA-seq samples
Resource: https://amp.pharm.mssm.edu/lnchub/

Genes (100):
- RC3H1 (ring finger and CCCH-type domains 1)
- RNF152 (ring finger protein 152)
- OR1B1 (olfactory receptor family 1 subfamily B member 1)
- TAS2R3 (taste 2 receptor member 3)
- MOB1B (MOB kinase activator 1B)
- ZNF407 (zinc finger protein 407)
- MAN2A1 (mannosidase alpha class 2A member 1)
- SPDYE1 (speedy/RINGO cell cycle regulator family member E1)
- TAS2R19 (taste 2 receptor member 19)
- OCLM
- CUL5 (cullin 5)
- ANKAR (ankyrin and armadillo repeat containing)
- TNRC6B (trinucleotide repeat containing adaptor 6B)
- ZNF717 (zinc finger protein 717)
- ACTR3C (actin related protein 3C)
- ZNF91 (zinc finger protein 91)
- TAS2R31 (taste 2 receptor member 31)
- CDR1 (cerebellar degeneration related 1)
- SLC16A7 (solute carrier family 16 member 7)
- PHC3 (polyhomeotic homolog 3)
- ZBTB20 (zinc finger and BTB domain containing 20)
- KMT2C (lysine methyltransferase 2C)
- ERCC6L2 (ERCC excision repair 6 like 2)
- UBN2 (ubinuclein 2)
- HMBOX1 (homeobox containing 1)
- ZBTB37 (zinc finger and BTB domain containing 37)
- KCNRG (potassium channel regulator)
- RALGAPA1 (Ral GTPase activating protein catalytic subunit alpha 1)
- USF3 (upstream transcription factor family member 3)
- USP45 (ubiquitin specific peptidase 45)
- GJA9 (gap junction protein alpha 9)
- PURA (purine rich element binding protein A)
- LIN7A (lin-7 cell polarity scaffold A)
- ANKRD36 (ankyrin repeat domain 36)
- ZNF891 (zinc finger protein 891)
- ELOA3P (elongin A3, pseudogene)
- ELOA2 (elongin A2)
- MON2 (MON2 regulator of endosome-to-Golgi trafficking)
- SHPRH (SNF2 histone linker PHD RING helicase)
- ADAM20 (ADAM metallopeptidase domain 20)
- USP17L7 (ubiquitin specific peptidase 17 like family member 7)
- CCDC7 (coiled-coil domain containing 7)
- OR1L4 (olfactory receptor family 1 subfamily L member 4)
- ALMS1 (ALMS1 centrosome and basal body associated protein)
- ANKRD36B (ankyrin repeat domain 36B)
- ELOA3DP (elongin A3 family member D, pseudogene)
- TAS2R13 (taste 2 receptor member 13)
- TAS2R50 (taste 2 receptor member 50)
- SPATA31G1 (SPATA31 subfamily G member 1)
- CCDC144A (coiled-coil domain containing 144A)
- VPS13B (vacuolar protein sorting 13 homolog B)
- ZNF493 (zinc finger protein 493)
- LNPEP (leucyl and cystinyl aminopeptidase)
- ELOA3BP (elongin A3 family member B, pseudogene)
- TAS2R30 (taste 2 receptor member 30)
- SYT10 (synaptotagmin 10)
- MYO9A (myosin IXA)
- PLCZ1 (phospholipase C zeta 1)
- HAPSTR1 (HUWE1 associated protein modifying stress responses)
- STPG2 (sperm tail PG-rich repeat containing 2)
- ZNF484 (zinc finger protein 484)
- NFAT5 (nuclear factor of activated T cells 5)
- DIP2C-AS1 (DIP2C antisense RNA 1)
- INO80D (INO80 complex subunit D)
- OR1L8 (olfactory receptor family 1 subfamily L member 8)
- IL5 (interleukin 5)
- ZNF483 (zinc finger protein 483)
- BTBD18 (BTB domain containing 18)
- NOTCH2NLA (notch 2 N-terminal like A)
- SPMIP2 (sperm microtubule inner protein 2)
- DGKI (diacylglycerol kinase iota)
- POU5F2 (POU domain class 5, transcription factor 2)
- EXPH5 (exophilin 5)
- ZNF460 (zinc finger protein 460)
- PDE4D (phosphodiesterase 4D)
- ZNF587B (zinc finger protein 587B)
- WDR74 (WD repeat domain 74)
- PBOV1 (prostate and breast cancer overexpressed 1)
- BDP1 (BDP1 general transcription factor IIIB subunit)
- OR1L6 (olfactory receptor family 1 subfamily L member 6)
- ZNF782 (zinc finger protein 782)
- VPS13A (vacuolar protein sorting 13 homolog A)
- N4BP2L2 (NEDD4 binding protein 2 like 2)
- PRSS37 (serine protease 37)
- TAS2R4 (taste 2 receptor member 4)
- MINDY2 (MINDY lysine 48 deubiquitinase 2)
- BRWD1 (bromodomain and WD repeat domain containing 1)
- SNX13 (sorting nexin 13)
- BLTP1 (bridge-like lipid transfer protein family member 1)
- RGPD6 (RANBP2 like and GRIP domain containing 6)
- KIAA0825 (KIAA0825)
- MBD5 (methyl-CpG binding domain protein 5)
- GDAP2 (ganglioside induced differentiation associated protein 2)
- C11orf65 (chromosome 11 open reading frame 65)
- YAF2 (YY1 associated factor 2)
- ZNF808 (zinc finger protein 808)
- KIAA1328 (KIAA1328)
- GPR52 (G protein-coupled receptor 52)
- GCNT7 (glucosaminyl (N-acetyl) transferase family member 7)
- ZBED6 (zinc finger BED-type containing 6)

Gene set: TSPAN9-IT1
